intermediate filament binding
Danio rerio, Gene Ontology annotations

Binding to an intermediate filament, a distinct elongated structure, characteristically 10 nm in diameter, that occurs in the cytoplasm of higher eukaryotic cells. Intermediate filaments form a fibrous system, composed of chemically heterogeneous subunits and involved in mechanically integrating the various components of the cytoplasmic space.

Identifier: GO:0019215
Parent terms: is a binding
Child terms with annotated genes: keratin filament binding (3)
Aspect: molecular function
Evidence codes: IBA biological aspect of ancestor; IEA electronic annotation; ISS sequence or structural similarity

Genes annotated directly (2):
- nes (nestin): enables, IEA; ISS
- synm (synemin, intermediate filament protein): enables, IBA

Further genes annotated to more specific terms (3):
eppk1, sack1ha, sack1hb
